Gene set: turning frequency reduced WBPhenotype:0002314
Species: Caenorhabditis elegans
Database: WormEnrichr library Phenotypes WormBase 2018
Set type: genes associated with a phenotype

Genes (49):
- unc-31 (Calcium-dependent secretion activator)
- tom-1 (Lethal giant larvae homologue 2 domain-containing protein;V-SNARE coiled-coil homology domain-containing protein)
- nlp-2 (Neuropeptide-Like Protein)
- trp-2 (Transient receptor ion channel domain-containing protein)
- npr-8 (G-protein coupled receptors family 1 profile domain-containing protein;putative G-protein coupled receptor npr-8)
- trpl-2 (Ion_trans domain-containing protein)
- ins-4 (putative insulin-like peptide beta-type 1)
- ins-16 (INSulin related)
- egl-28
- egl-36 (Potassium voltage-gated channel protein egl-36)
- nlp-15 (Neuropeptide-Like Protein)
- pkc-1 (Protein kinase C;Protein kinase C-like 1B)
- lig-4 (DNA ligase IV)
- flp-9 (KPSFVRF-amide 2)
- egl-8 (1-phosphatidylinositol 4,5-bisphosphate phosphodiesterase;1-phosphatidylinositol 4,5-bisphosphate phosphodiesterase beta egl-8;Phosphoinositide phospholipase C)
- npr-2 (G-protein coupled receptors family 1 profile domain-containing protein)
- egl-18 (Putative transcription factor egl-18)
- ins-2 (putative insulin-like peptide beta-type 2)
- syg-1 (Ig-like domain-containing protein;Synaptogenesis protein syg-1)
- unc-8 (Degenerin unc-8)
- ins-15 (INSulin related)
- unc-29 (Acetylcholine receptor subunit beta-type unc-29)
- T01B6.1 (uncharacterized protein)
- gon-2 (LSDAT_euk domain-containing protein;Transient receptor potential channel)
- nlp-14 (Neuropeptide-Like Protein)
- egl-21 (Carboxypeptidase E)
- flp-6 (QQDSEVEREMM)
- syg-2 (Nephrin;Synaptogenesis protein syg-2)
- C29E6.8 (ncRNA)
- flp-3 (TPLGTMRF-amide)
- egl-40
- W07E11.1 (glutamate synthase (NADH))
- egl-17 (uncharacterized protein)
- ins-3 (putative insulin-like peptide beta-type 3)
- osm-9 (Ion transport domain-containing protein)
- egl-23 (Potassium channel domain-containing protein)
- egl-37
- ins-31 (INSulin related)
- gar-2 (G-protein coupled receptors family 1 profile domain-containing protein;Muscarinic acetylcholine receptor gar-2)
- mir-124 (ncRNA)
- pmk-1 (Mitogen-activated protein kinase pmk-1)
- snf-2 (Transporter)
- nlp-3 (Neuropeptide-Like Protein)
- trpa-1 (Ion transport domain-containing protein;Transient receptor potential cation channel subfamily A member 1 homolog)
- egl-44 (TEA domain-containing protein;Transcription enhancer factor-like protein egl-44)
- egl-13 (HMG box domain-containing protein;Transcription factor egl-13)
- M01A10.7 (ncRNA)
- lin-39 (Homeobox protein lin-39)
- trpa-2 (Ion_trans domain-containing protein)
